Organism: Mus musculus
Source: Gene Ontology annotations
Aspect: molecular function
Evidence codes: IEA electronic annotation; ISO sequence orthology; ISS sequence or structural similarity

Genes annotated directly (5):
- Akr1b10 (aldo-keto reductase family 1, member B10): enables, ISO; IEA
- Akr1b8 (aldo-keto reductase family 1, member B8): enables, IEA
- Aldh1a2 (aldehyde dehydrogenase family 1, subfamily A2): enables, ISO; IEA
- Rgr: enables, ISS
- Rho (rhodopsin): enables, ISO

Further genes annotated to more specific terms (7):
- Abca4 (ATP-binding cassette, sub-family A member 4)
- Adh4 (alcohol dehydrogenase 4 (class II), pi polypeptide)
- Cyp2w1 (cytochrome P450, family 2, subfamily w, polypeptide 1)
- Opn3 (opsin 3)
- Opn4 (opsin 4 (melanopsin))
- Opn5 (opsin 5)
- Rlbp1 (retinaldehyde binding protein 1)

GO term: retinal binding
Binding to retinal, one of the forms of vitamin A. Retinal plays an important role in the visual process in most vertebrates, combining with opsins to form visual pigments in the retina.
Identifier: GO:0016918
Synonyms: retinaldehyde binding
Parent terms: is a retinoid binding; is a vitamin binding
Child terms with annotated genes: 11-cis retinal binding (6); all-trans retinal binding (4)
